positive regulation of alkaline phosphatase activity (GO:0010694)
Mus musculus, miEAA, GO Annotations indirect mature

microRNAs (27):
mmu-let-7b-5p, mmu-miR-26a-5p, mmu-miR-30e-5p, mmu-miR-20a-5p, mmu-miR-24-3p, mmu-miR-495-3p, mmu-miR-136-5p, mmu-miR-301b-3p, mmu-miR-106a-5p, mmu-miR-106b-5p, mmu-miR-140-5p, mmu-miR-27a-3p, mmu-miR-1192, mmu-miR-19b-3p, mmu-miR-20b-5p, mmu-miR-27b-3p, mmu-miR-93-5p, mmu-miR-324-3p, mmu-miR-340-5p, mmu-miR-5101, mmu-miR-7b-5p, mmu-miR-15a-5p, mmu-miR-327, mmu-miR-23b-3p, mmu-miR-23b-5p,
mmu-miR-223-3p, mmu-miR-17-5p
